Organism: Homo sapiens
Source: Enrichr library PFOCR Pathways 2023
Set type: genes read from a pathway figure of a published paper
Resource: https://pfocr.wikipathways.org/

Genes (13):
- BMI1 (BMI1 proto-oncogene, polycomb ring finger)
- DNMT1 (DNA methyltransferase 1)
- DNMT3A (DNA methyltransferase 3 alpha)
- EZH1 (enhancer of zeste 1 polycomb repressive complex 2 subunit)
- EZH2 (enhancer of zeste 2 polycomb repressive complex 2 subunit)
- KLF4 (KLF transcription factor 4)
- ME2 (malic enzyme 2)
- POLI (DNA polymerase iota)
- PRC1 (protein regulator of cytokinesis 1)
- TDG (thymine DNA glycosylase)
- TDG-PS
- TET2 (tet methylcytosine dioxygenase 2)
- TRG (T cell receptor gamma locus)

Gene list: PMC6785598 F4
Study: PMC6785598
